nerve growth factor signaling pathway
Mus musculus, Gene Ontology annotations

The series of molecular signals initiated by nerve growth factor (NGF) binding to its receptor on the surface of a target cell, and ending with the regulation of a downstream cellular process, e.g. transcription.

Identifier: GO:0038180
Synonyms: nerve growth factor signalling pathway; NGF signaling pathway
Parent terms: is a neurotrophin signaling pathway; part of cellular response to nerve growth factor stimulus
Aspect: biological process
Evidence codes: IBA biological aspect of ancestor; IDA direct assay; IEA electronic annotation; IGI genetic interaction; IMP mutant phenotype; ISO sequence orthology; ISS sequence or structural similarity

Genes annotated directly (14):
- Bdnf (brain derived neurotrophic factor): involved in, IBA
- Cd2ap (CD2-associated protein): acts upstream of or within, IMP PMID:27076424
- Coro1a (coronin, actin binding protein 1A): acts upstream of or within, IGI with Ngf (occurs in sympathetic neuron) PMID:24270184; IGI with Ntrk1 (occurs in sympathetic neuron) PMID:24270184
- Kidins220 (kinase D-interacting substrate 220): involved in, IBA; ISO
- Magi2 (membrane associated guanylate kinase, WW and PDZ domain containing 2): involved in, ISS; ISO
- Ngf (nerve growth factor): acts upstream of or within, IGI with Coro1a PMID:24270184; IGI with Ntrk1 PMID:24270184; IDA PMID:7854358 | involved in, IBA
- Ntf3 (neurotrophin 3): involved in, IBA
- Ntf5 (neurotrophin 5): involved in, IBA
- Ntrk1 (neurotrophic tyrosine kinase, receptor, type 1): acts upstream of or within, IGI with Coro1a (occurs in sympathetic neuron) PMID:24270184; IGI with Ngf (occurs in sympathetic neuron) PMID:24270184; IDA PMID:7854358 | involved in, ISS; IBA; ISO; IEA
- Rap1a (Rap1a member of RAS oncogene family): involved in, ISS; ISO; IEA
- Rapgef1 (Rap guanine nucleotide exchange factor (GEF) 1): involved in, ISO
- Rapgef2 (Rap guanine nucleotide exchange factor (GEF) 2): involved in, ISS; ISO
- Shoc2 (Shoc2, leucine rich repeat scaffold protein): involved in, IBA; ISO; IEA
- Sort1 (sortilin 1): involved in, IEA
